# altered susceptibility to bacterial infection

Organism: Mus musculus (genes given as human orthologs)
Source: Harmonizome dataset MPO Gene-Phenotype Associations
Set type: phenotype
Association: gene-phenotype associations from phenotyping studies of knockout mice
Measurement: association by various assays depending on phenotype

a change in the likelihood that an organism will develop ill effects from a bacterial infection or from components of or toxins produced by bacteria (Mammalian Phenotype Ontology, MP_0020186)

Genes (322):
ADAMTS13, ADCYAP1R1, ADGRE5, ADH5, AHR, AICDA, AIM2, ANK1, ANTXR2, ANXA6, APCS, APOE, ARHGAP15, ASGR1, ASGR2, ASH1L, ASTE1, ATF2, ATG16L1, B2M, BAHD1, BAZ1B, BCL10, BCL3, BCL6,
BPIFA1, BTK, C1QA, C3, C4A, C5, C5AR1, CAMP, CAPG, CARD9, CASP12, CAV1, CBLIF, CBX1, CBY1, CCL3L3, CCR1, CCR2, CCR5, CCR6, CCR7, CD14, CD1D, CD274, CD36,
CD40, CD47, CD5L, CDH1, CDKN2A, CEBPB, CEBPE, CERK, CERT1, CFAP36, CFB, CFD, CFH, CFTR, CHD7, CHIT1, CHRNA3, CLEC4D, CLIC4, CORO1A, CR2, CRTAM, CSF2, CSF3, CTSG,
CUX1, CX3CR1, CXCL16, CXCL6, CXCR2, CYBA, CYBB, CYBC1, CYLD, DAAM2, DAPP1, DCLRE1A, DCN, DEFB1, DLG2, DONSON, DUSP1, DUSP3, E2F4, EBAG9, EIF2B2, ELANE, ENTPD7, FAS, FASLG,
FBXO7, FCGR1A, FCMR, FCN1, FES, FGG, FOS, FOXN1, FPR1, G6PC3, GBA2, GBP3, GBP5, GLT8D2, GPC3, GPR15, GRN, GSK3A, GSTA4, GUCY2C, HAMP, HLA-DMA, HLA-E, HLA-G, HNRNPD,
HPS5, HSF1, ICAM1, IFIT2, IFNAR1, IFNB1, IFNE, IFNG, IFNGR1, IFNGR2, IFT80, IKZF1, IL10, IL10RB, IL12B, IL13, IL15, IL17A, IL17F, IL17RE, IL18, IL1B, IL1R1, IL1RN, IL22,
IL22RA1, IL23A, IL27RA, IL6, INPP1, IRAK4, IRF1, IRF4, IRF5, ITGAD, ITGAM, ITGAX, ITGB2, JAK3, JAM3, JCHAIN, JDP2, KAT14, KIF1C, KMT2E, KPTN, LBP, LCN2, LCP1, LGALS3,
LIF, LMNB2, LRIG1, LTA, LTB, LY96, LYST, MAP2K3, MAPKAPK2, MARCHF5, MARCO, MBTPS1, MDN1, MIER1, MIF, MIGA2, MIR155, MMP10, MMP28, MMP3, MMP7, MMP8, MMP9, MSR1, MST1R,
MUC5B, MYCL, MYD88, MYO7A, MYSM1, NCAPH, NCF4, NCOA3, NCR1, NFKB1, NFKBIA, NFKBIB, NLRC4, NOD2, NOS2, NOS3, NR1H2, NR1H3, OCA2, OLFM4, OTUD7B, PADI4, PDLIM2, PEX3, PGLYRP1,
PGLYRP2, PIAS1, PIGR, PIK3CG, PIK3R1, PILRA, PILRB, PKLR, PLAC8, PLAUR, PLCB2, PLEKHG1, PLEKHM2, PML, PON2, PRF1, PRKCE, PRMT2, PTAFR, PTPN13, PTPN6, PTPRZ1, PTX3, PUS7L, RAC2,
RAG2, RAPGEFL1, RASA4, RASSF1, REL, RELB, RETREG3, RHBDF2, RIF1, RIPK4, RNASEH2B, RORC, S100A9, SCD, SDC1, SELE, SELP, SERPINB1, SERPINE1, SFTPA1, SIGLEC1, SLAMF6, SLAMF8, SLC11A1, SLC16A2,
SLC29A3, SLCO2B1, SLPI, SMPD1, SNCA, SPIB, SPNS2, SPP1, SPTA1, ST6GAL1, STARD13, STAT1, STAT4, TAP1, TBK1, TERF2IP, TICAM1, TIMP1, TIRAP, TLR1, TLR2, TLR4, TLR5, TNF, TNFRSF1A,
TNFRSF1B, TNFSF10, TNFSF12, TOM1L2, TP73, TPI1, TPSAB1, TRADD, TRAF3IP3, TREX1, TRPM2, TRPV2, TRPV3, UBD, UCP2, UMOD, UNC93B1, USP18, VSIG4, VTCN1, VWF, XCR1

Link: http://www.informatics.jax.org/searches/Phat.cgi?id=MP:0020186
